Organism: Homo sapiens
Source: Harmonizome dataset TargetScan Predicted Nonconserved microRNA Targets
Set type: microRNA
Association: target gene-microRNA associations predicted using nonconserved miRNA seed sequences
Measurement: association by computational motif search

Genes (296):
IL26, MYOF, RNF41, MTHFD2L, RUMY2, ZNF93, MSL1, RUMY4, PDLIM5, FAR2, NR5A2, MCHR2, RAG2, PCDHB9, TRPC6, PCDHB3, LYZ, DDN, PGAP4, CLSTN2, DOCK8-AS1, ZNF230, KIF20B, TADA1, ADGRF2P,
RNFT2, ENDOV, COBL, GLIPR1L2, KRR1, PYROXD2, GCNT4, POLD3, TSEN2, CCP110, UBXN4, SANBR, PIK3R5, MYEOV, PEX12, SPOUT1, FYB2, FKBP1A, SSX7, ZNF185, CD22, DDI1, PGA5, ANKRD6, ZFP3,
KIRREL2, PRKAG1, CREB3L1, CHCHD7, CLPB, ZNF585B, WBP2NL, SPATS2, ME1, PLS1, NCALD, MITF, FEZ2, KSR1, KBTBD13, PFKFB2, FBXO22, GRM1, CERS6, NLRP14, ERVV-1, NEDD9, ZNF275, CCL18, RPS29,
SERTAD2, TUBD1, XTBD1, ANK3, UBE2G1, HECW1, C1orf210, COL23A1, MS4A2, GTF3C2, STN1, ANKS4B, UNC5B, RELT, RPN1, SOX12, SCML4, TMEM63A, ABCG4, LAMTOR3, CDK2AP2, KCNJ5-AS1, LCORL, SLC30A6, SRP14,
NFX1, CYTIP, PAX4, ATP8A1, AHI1, CPSF7, FANCE, CD96, RSKR, RAB1A, DTHD1, TNNC1, SMAD2, MAN2B2, RNF182, STK25, MAST3, TMEM108, PYM1, MYEF2, GNG13, MVD, APOOL, TMEM64, MPP2,
CDC42EP3, FAM170B, DESI1, CKAP2, VMA21, KDM7A, ZNF529, STEEP1, UBE2Z, RFWD3, FLCN, RAB3GAP2, ABCE1, DENND1A, C3orf38, TCFL5, RPGR, DAPK2, PRORP, PDIA6, PDCD2, NALF2, COL6A3, TMIE, GPKOW,
ABCD4, ERBIN, RAB27B, IL17A, CACNG8, LURAP1, ARPP19, TMED2, CEP135, TPH2, AMFR, CELF1, SMCHD1, TMEM116, KCNJ10, TAF1B, TMPRSS11A, WWP2, EFCAB13, PRLHR, HTR3D, GADD45A, CACNB4, ACBD3, EDNRB,
SMIM43, LRRC69, PKD2, NFATC4, STRBP, GPR82, NUCB1, PPM1F, HNF4A, ESCO1, ESR1, DCAF4L1, ZNF92, RUNX3, NRSN1, NR1I2, AASS, KLHL15, ACTL7A, C19orf12, DLL1, ZNF709, SRGN, SRD5A3, TCAF2,
ZNF106, AP1G1, MDFIC, PRKRIP1, OR9Q1, AGK, PIRT, BCDIN3D, LHPP, TAF4B, HMHB1, DPH3, SH2B3, CHD7, VWA5A, NELFE, LHCGR, UTP11, NT5DC1, TSPYL6, C5orf63, CRBN, ARPC5, CLN8, DMBX1,
RAPGEF1, SPATS2L, ELK4, CHST3, TTC14, ZNF706, SMAD5, PAX3, TSPAN1, TMEM196, MORC1, ELAPOR1, DCAF16, FAM135B, PRKX, PABIR3, FAM161A, RELL1, DBT, EIF2S2, ATP10D, FLT4, PRKAA2, SLC4A8, LOC100287036,
PCSK2, IGLON5, PCDH9, MACC1, PATL1, DENND5B, FLOT2, STAC2, CISD2, GYPE, CD84, PRRT4, SLCO1C1, INSL4, HIC2, BNIPL, PCMT1, LINC01205, GIGYF2, OGN, ABCC9, ZFR, S100A7A, SLC10A7, TMEM207,
RAD18, ZCRB1, GYPB, KCNS1, SLC39A2, GSG1, KLC1, RC3H1, DNA2, ATP2B1, IFRD2, LCP2, TMEM252, IFNAR1, XYLB, TBC1D5, RNASEL, ARHGEF33, KHK, INHBC, CNP

Set: hsa-miR-3945
Link: http://www.targetscan.org/cgi-bin/targetscan/vert_70/targetscan.cgi?mirg=hsa-miR-3945
